Set: Chronic progressive external ophthalmoplegia
Species: Homo sapiens
Database: Enrichr library Rare Diseases AutoRIF ARCHS4 Predictions
Set type: genes associated with a disease
Resource: https://amp.pharm.mssm.edu/geneshot/

Genes (200):
ABCD1 AC013461.1 ACADVL ACO2 ACSL1 ACTN2 ADPRHL1 ADSS1 ALAS1 ALDH4A1 ALPK3 AMPD1 ANKRD23 APOBEC2 APOC1 ARHGAP31 ARHGEF10L ARHGEF11 ASB10 ASB2 ATP2A1 ATP2A2 BTBD1 C10orf71 CACNA1S
CAND2 CEBPB CH17-472G23.4 CHMP4B CKM CKMT2 CLIC5 CLUH CMYA5 COBL COQ8A CORO6 COX6A2 CRAT CREG1 CSRP3 CTSZ CYP27A1 DCAF6 DES DHRS7C DUSP3 DVL1 EHBP1L1 ENO3
ESRRA FABP3 FBP2 FBXO40 FHL1 FHL3 FHOD1 FITM1 FLII FOXO4 FXYD1 FYCO1 GAA GAMT GOT1 GPD1L GRINA HADHB HHATL HJV HRC HSDL2 HSPB6 HSPB7 HSPB8
ILRUN IPO13 JPH2 KCNJ12 KIF13A KIF1C KLHL38 LAMP1 LDB3 LDHD LMOD2 LONP1 LRRC14B LRRC39 MAFG MAOB MAP4 MAPKAPK2 MB MFN2 MGAT1 MYADML2 MYBPC1 MYBPC2 MYH7
MYL3 MYLK2 MYO18A MYOM1 MYOM2 MYOM3 MYOT MYOZ1 MYOZ2 MYPN NDRG2 NEURL4 NFE2L1 NMRK2 NOP9 NRAP NT5C1A NUCB1 OBSCN OGDH OPTN PACSIN3 PDE4DIP PEBP4 PERM1
PFKFB1 PGAM2 PGM1 PLEKHM2 PLPP7 PPIF PPP1R12C PPP1R3A PPP1R3C PRKACA PROB1 PSAP PTP4A3 PYGM RAB35 RAPGEF1 RHOQ RILP RP5-966M1.6 RPL3L RPTOR RXRA RYR1 S100A1 SCN4A
SGCA SGCG SH3BGR SHISA4 SIRPA SLC25A4 SLC41A1 SLN SMCO1 SMG5 SMTNL1 SMYD1 SNTA1 SPEG SRL STAC3 STBD1 STYXL2 SVIL SYNM SYNPO SYPL2 TAOK2 TCAP TCEA3
TMEM38A TMEM63B TMOD4 TNNC1 TNNI2 TNNT1 TOM1 TOM1L2 TPCN1 TRDN TRIM54 TRIM63 TRIP10 TXLNB UNC45B USF2 USP13 USP19 WDTC1 WI2-1896O14.1 XIRP1 XIRP2 YBX3 ZBTB47 ZNF865
